MP_DECREASED_RESPONSE_OF_HEART_TO_INDUCED_STRESS
Mus musculus, MSigDB 2026.2.Mm, Mammalian Phenotype Ontology

decrease in severity of the physiological response of the heart to induced stress such as cardiac hypertrophy due to mechanical pressure overload from aortic banding

Exact source: MP:0004486

Members (39):
Cpxm2, Pde9a, Grk5, Camta2, Dusp8, Txndc5, Chaer1, Map3k2, Ryr2, Ppp3cb, Ednrb, Dusp6, Dyrk1b, Nfatc3, Map3k5, Fhl1, Stk11ip, Slc9a1, Mir22, Maoa, Prkca, Rcan1, Cavin4, Tlr4, Jund,
Plau, Hint1, Klf5, Trim10, Dffb, Rps6ka2, Agtr2, Acp1, 2500002B13Rik, Cand2, Atp5if1, Csrp3, Camk2d, Gata4
